S-formylglutathione hydrolase activity
Candidozyma auris, Gene Ontology annotations

Catalysis of the reaction: S-formylglutathione + H2O = formate + glutathione + H+.

Identifier: GO:0018738
Parent terms: is a thiolester hydrolase activity
Aspect: molecular function
Evidence codes: IEA electronic annotation

Genes annotated directly (1):
- CJI97_000562: enables, IEA
